Organism: Caenorhabditis elegans
Source: Alliance of Genome Resources disease annotations
Evidence codes: IEA electronic annotation

Associated genes (1):
- prx-10 (Peroxisome biogenesis factor 10;Tryptophan--tRNA ligase, mitochondrial): implicated via orthology, IEA based on WARS2 (Hsa)

Disease: mitochondrial neurodevelopmental disorder with abnormal movements and lactic acidosis, with or without seizures
An autosomal recessive intellectual developmental disorder characterized by delayed psychomotor development, intellectual disability, and abnormal motor function, including hypotonia, dystonia, ataxia, and spasticity that has material basis in homozygous or compound heterozygous mutation in the WARS2 gene on chromosome 1p12.
Identifier: DOID:0070751
Synonyms: mitochondrial neurodevelopmental disorder with abnormal movements and lactic acidosis and with or without seizures; NEMMLAS; NEURODEVELOPMENTAL DISORDER, MITOCHONDRIAL, WITH ABNORMAL MOVEMENTS AND LACTIC ACIDOSIS, WITH OR WITHOUT SEIZURES
Parent terms: is a autosomal recessive intellectual developmental disorder
